Organism: Homo sapiens
Source: Human Reference Atlas ASCT+B tables
Organ: allen brain
References: Siletti, Kimberly et al. 2022. "Transcriptomic diversity of cell types across the adult human brain." bioRxiv. https://doi.org/10.1101/2022.10.12.511898; https://doi.org/10.1101/2022.10.12.511898

Gene markers (3):
- EBF3 (EBF transcription factor 3)
- HOXB3 (homeobox B3)
- PAX2 (paired box 2)

Cell type: Splat_347, allen brain
Located in: medulla oblongata
